GO term: SAGA complex
Species: Candida albicans SC5314
Database: Gene Ontology annotations
Description: A SAGA-type histone acetyltransferase complex that deubiquitinates H2A and/or H2B. This complex is organized into several functional submodules: a structural core including the activator binding module and consisting of ADA1 or a homolog, members of the SPT and TAF protein families as well as promotor recruitment factor TRRAP/TRA1, a histone acetyltransferase (HAT) module consisting of GCN5/KAT2A or PCAF/KAT2B, ADA2, ADA3/NGG1, and SGF29 or homologues thereof, a histone deubiquitinase (DUB) module consisting of ATXN7/SGF73, ATXN7L3/SGF11, ENY2/SUS1 and USP22/UBP8 or homologues thereof, and in some taxa a splicing module consisting of SF3B3 and SF3B5 or homologues thereof (not in fungi). In budding yeast also contains Spt8 which distinguishes it from SAGA-like (SLIK) complex (GO:0046695).
Identifier: GO:0000124
Synonyms: Spt-Ada-Gcn5-acetyltransferase complex
Parent terms: is a SAGA-type complex; is a peptidase complex
Aspect: cellular component
Evidence codes: IBA biological aspect of ancestor; IEA electronic annotation; IGI genetic interaction; TAS traceable author statement

Genes annotated directly (4):
- CGA1: part of, IEA
- SPT3 (transcriptional regulator): part of, IGI with SGD:S000002800 PMID:12072450; IBA
- TAF12: part of, IEA
- TAF12L: part of, TAS PMID:28275052

Genes annotated directly: part of, IBA (11):
TAF10, CAALFM_C700450CA, CAALFM_CR04450CA, SPT7, SPT20, TRA1, CAALFM_C307050WA, CAALFM_C303100CA, NGG1, CAALFM_C503830CA, CAALFM_C602310WA
